cardiomyopathy pathway
Mus musculus, Rat Genome Database Pathway Ontology annotations

Cardiomyopathy - a general diagnostic term designating primary noninflammatory disease of the heart muscle, often of obscure or unknown etiology and not the result of ischemic, hypertensive, congenital, valvular, or pericardial disease. It is usually subdivided into dilated, hypertrophic, and restrictive cardiomyopathy (1). Cardiomyopathy is the deterioration of the cardiac muscle of the heart wall.

Identifier: PW:0000022
Parent terms: is a cardiovascular system disease pathway
Child terms with annotated genes: hypertrophic cardiomyopathy pathway (83); arrhythmogenic right ventricular cardiomyopathy pathway (74); dilated cardiomyopathy pathway (89); myocarditis pathway (88)
Evidence codes: IDA direct assay

Genes annotated directly (1):
- Map2k6 (mitogen-activated protein kinase kinase 6): IDA PMID:15722372

Further genes annotated to more specific terms (194):
Myh7b Pln Itgb5 Itga5 Itgal Prkaa2 H2-M3 H2-DMb1 Adcy6 Cd28 Cacng6 Cd55b Cacnb1 Myh15 Adcy9 Casp3 Tpm2 H2-Oa Tnf Cacng2 Tcf7 Tgfb3 Cav1 Itga7 Dsg2
Myh3 Rac3 Cacna2d4 H2-Aa Cacna2d3 Gnas H2-M11 Ctnna2 H2-D1 Sgca Actg1 Prkag3 Tpm1 Myh7 Itgb7 Emd H2-Q7 Dag1 Cd40 Adcy1 Lef1 Cacng1 Itga3 Sgcd Cacnb3
Myh6 Actn1 Jup Abl2 Itga10 Tcf7l2 Tnnc1 Cyct H2-Q10 Cacna1s Prkacb H2-M10.6 Cacng5 Cacna1f Prkag2 Bid H2-T22 Cacna1d Prkx Adcy5 H2-M1 Actn3 Fyn Itgb4 Lmna
Adcy8 Itga2b H2-Q1 H2-Ob Itgb2l Myh13 H2-Ea H2-Q8 Cacng4 H2-M9 Itgb2 Sgcg Rac2 Cd80 Dmd Myh2 Tpm4 Actb Cd40lg Myh14 Itga6 H2-Ab1 H2-DMb2 Ace Tgfb2
Ryr2 Itga9 Cacng7 Dsc2 Itga4 Myh10 Cacna2d1 Ccnd1 Icam1 H2-Eb1 Tnni3 Itga2 Adcy3 Itgav Myh9 Ctnna3 H2-M10.1 Myl3 Prf1 H2-M10.3 Cacna1c Myh11 Myh8 Eif4g3 Gm10053
Adcy2 Eif4g2 Adcy4 Prkaa1 H2-M10.2 H2-DMa Cacna2d2 Cd86 Pkp2 Atp2a2 Actn2 Adrb1 Dsp Lama2 Itga8 H2-M10.5 Prkaca Sgcb Tcf7l1 Itga11 Actc1 H2-M2 Gja1 Slc8a1 Itgb3
Tnnt2 Cxadr Il6 Tpm3 Prkag1 Prkab1 Prkab2 H2-K1 Adcy7 Cycs H2-Q2 Cdh2 Des Actn4 Cacnb4 H2-T24 Myl2 H2-T13 H2-T23 Itgb8 Ctnna1 Cd55 H2-Q6 Itgb6 Eif4g1
Rac1 Mybpc3 Ctnnb1 Itga1 Cacnb2 H2-T3 Casp9 Cacng3 H2-M10.4 Itgb1 Ttn Igf1 H2-T10 Abl1 Tgfb1 Cacng8 Myh4 Casp8 Myh1
